microRNA set: DNA recombination (GO:0006310)
Species: Homo sapiens
Database: miEAA, GO Annotations indirect mature

microRNAs (536):
hsa-miR-6869-5p hsa-miR-652-3p hsa-miR-6744-3p hsa-miR-3680-3p hsa-miR-6884-5p hsa-miR-4682 hsa-miR-6086 hsa-miR-139-3p hsa-miR-3150b-3p hsa-miR-548an hsa-miR-4424 hsa-miR-6771-5p hsa-miR-34a-5p hsa-miR-6780b-5p hsa-miR-6748-5p hsa-miR-548t-3p hsa-miR-1228-3p hsa-miR-4691-5p hsa-miR-548aa hsa-miR-519a-3p hsa-miR-6872-3p hsa-miR-6760-5p hsa-miR-4269 hsa-miR-3677-5p hsa-miR-4514
hsa-miR-4509 hsa-miR-6863 hsa-miR-4755-5p hsa-miR-150-5p hsa-miR-5696 hsa-miR-3675-3p hsa-miR-7106-5p hsa-miR-30a-5p hsa-miR-4694-3p hsa-miR-450b-5p hsa-miR-130a-3p hsa-miR-6821-3p hsa-miR-197-3p hsa-miR-4727-3p hsa-miR-23b-5p hsa-miR-548g-3p hsa-miR-891a-3p hsa-miR-5586-3p hsa-miR-6785-5p hsa-miR-6790-3p hsa-miR-3160-5p hsa-miR-642a-3p hsa-miR-3177-5p hsa-miR-374c-3p hsa-miR-4723-5p
hsa-miR-34c-5p hsa-miR-449a hsa-miR-4524b-3p hsa-miR-2110 hsa-miR-665 hsa-miR-3149 hsa-miR-4639-3p hsa-miR-891b hsa-miR-6847-3p hsa-miR-372-5p hsa-miR-4325 hsa-miR-210-3p hsa-miR-545-3p hsa-miR-1247-3p hsa-miR-130b-3p hsa-miR-877-3p hsa-miR-3929 hsa-miR-875-3p hsa-miR-6858-3p hsa-miR-26b-5p hsa-miR-548h-3p hsa-miR-671-5p hsa-miR-223-5p hsa-miR-6130 hsa-miR-142-3p
hsa-miR-548ap-3p hsa-miR-548bb-3p hsa-miR-4731-5p hsa-miR-6077 hsa-miR-6795-5p hsa-miR-6819-3p hsa-miR-590-3p hsa-miR-3672 hsa-miR-7975 hsa-miR-4683 hsa-miR-4733-3p hsa-miR-564 hsa-let-7b-5p hsa-miR-548az-3p hsa-miR-6833-3p hsa-miR-544b hsa-miR-335-5p hsa-miR-6870-3p hsa-miR-4710 hsa-miR-769-5p hsa-miR-149-3p hsa-miR-3666 hsa-let-7e-5p hsa-miR-6746-3p hsa-miR-1248
hsa-miR-573 hsa-miR-23b-3p hsa-miR-4633-3p hsa-miR-4775 hsa-miR-200b-3p hsa-miR-31-5p hsa-miR-141-5p hsa-miR-3925-3p hsa-miR-5089-5p hsa-miR-122b-3p hsa-miR-6516-5p hsa-miR-148a-3p hsa-miR-584-5p hsa-miR-27b-3p hsa-miR-6817-5p hsa-miR-548z hsa-miR-148b-3p hsa-miR-6131 hsa-miR-4454 hsa-miR-6134 hsa-miR-449b-5p hsa-miR-520c-3p hsa-miR-1912-3p hsa-miR-373-5p hsa-miR-582-5p
hsa-miR-32-5p hsa-miR-548au-3p hsa-miR-181b-5p hsa-miR-4707-3p hsa-miR-604 hsa-miR-6878-3p hsa-miR-328-3p hsa-miR-20b-5p hsa-miR-548ac hsa-let-7a-2-3p hsa-miR-6798-5p hsa-miR-3927-5p hsa-miR-6874-5p hsa-miR-6715b-5p hsa-miR-3934-5p hsa-miR-512-3p hsa-miR-301a-3p hsa-miR-4742-5p hsa-miR-520h hsa-miR-7702 hsa-miR-6867-5p hsa-miR-507 hsa-miR-143-5p hsa-miR-193a-3p hsa-miR-29b-1-5p
hsa-miR-1237-3p hsa-miR-6845-5p hsa-miR-4712-5p hsa-miR-6502-5p hsa-miR-6829-3p hsa-miR-511-3p hsa-miR-6864-3p hsa-miR-200a-3p hsa-miR-105-5p hsa-miR-4784 hsa-miR-302d-5p hsa-miR-642a-5p hsa-miR-30b-3p hsa-miR-4284 hsa-miR-8085 hsa-miR-6877-3p hsa-miR-124-3p hsa-miR-99a-5p hsa-miR-4778-3p hsa-miR-6515-3p hsa-miR-20a-5p hsa-miR-569 hsa-miR-4684-5p hsa-miR-6768-3p hsa-miR-215-5p
hsa-miR-548x-3p hsa-miR-4699-3p hsa-miR-99b-3p hsa-miR-874-5p hsa-miR-4257 hsa-miR-4481 hsa-miR-5011-5p hsa-miR-373-3p hsa-miR-155-5p hsa-miR-623 hsa-miR-619-5p hsa-miR-107 hsa-miR-6727-3p hsa-miR-6842-3p hsa-miR-4726-5p hsa-miR-4487 hsa-miR-548aq-3p hsa-miR-16-5p hsa-miR-4478 hsa-miR-6779-5p hsa-miR-153-3p hsa-miR-3174 hsa-miR-6873-5p hsa-miR-4537 hsa-miR-4428
hsa-miR-145-5p hsa-miR-410-3p hsa-miR-21-3p hsa-miR-544a hsa-miR-571 hsa-miR-3689a-3p hsa-miR-520a-3p hsa-miR-6858-5p hsa-miR-371a-5p hsa-miR-548d-3p hsa-miR-5584-5p hsa-miR-5006-3p hsa-miR-4753-3p hsa-miR-6506-5p hsa-miR-764 hsa-miR-4722-3p hsa-miR-770-5p hsa-miR-335-3p hsa-miR-550a-3-5p hsa-miR-1283 hsa-miR-670-3p hsa-miR-6127 hsa-miR-520b-3p hsa-miR-7853-5p hsa-miR-98-5p
hsa-miR-17-5p hsa-miR-3120-3p hsa-miR-4701-3p hsa-miR-4506 hsa-miR-1262 hsa-miR-557 hsa-miR-6499-3p hsa-miR-4745-5p hsa-miR-4261 hsa-miR-377-5p hsa-miR-1827 hsa-miR-372-3p hsa-miR-29b-2-5p hsa-miR-193b-3p hsa-miR-25-3p hsa-miR-92a-1-5p hsa-miR-548j-3p hsa-miR-1183 hsa-miR-1910-3p hsa-miR-1252-3p hsa-miR-1236-3p hsa-miR-320a-3p hsa-miR-1182 hsa-miR-1913 hsa-miR-6813-3p
hsa-miR-653-5p hsa-miR-6072 hsa-miR-6807-5p hsa-miR-6073 hsa-miR-8084 hsa-miR-122-3p hsa-miR-331-3p hsa-miR-363-3p hsa-miR-4433a-3p hsa-miR-361-5p hsa-miR-4433b-3p hsa-miR-106a-3p hsa-miR-1295b-5p hsa-miR-7855-5p hsa-miR-3689c hsa-miR-4692 hsa-miR-6764-5p hsa-miR-595 hsa-miR-6749-3p hsa-miR-3616-5p hsa-miR-7854-3p hsa-miR-96-5p hsa-miR-4510 hsa-miR-6746-5p hsa-miR-4496
hsa-miR-218-5p hsa-miR-6870-5p hsa-miR-130b-5p hsa-miR-7-5p hsa-miR-1200 hsa-miR-432-3p hsa-miR-1307-3p hsa-miR-575 hsa-miR-4729 hsa-miR-301b-3p hsa-miR-93-5p hsa-miR-1179 hsa-let-7a-5p hsa-miR-6767-3p hsa-miR-6780a-5p hsa-miR-6731-5p hsa-miR-3152-3p hsa-miR-4728-5p hsa-miR-5580-3p hsa-miR-647 hsa-miR-6769b-5p hsa-miR-138-5p hsa-miR-302c-3p hsa-miR-877-5p hsa-miR-766-3p
hsa-miR-6851-5p hsa-miR-3685 hsa-miR-759 hsa-miR-1304-3p hsa-miR-940 hsa-miR-4673 hsa-miR-526b-5p hsa-miR-383-5p hsa-miR-6715a-3p hsa-miR-6849-3p hsa-miR-6791-3p hsa-miR-758-5p hsa-miR-4460 hsa-miR-548aj-3p hsa-miR-3124-3p hsa-miR-490-3p hsa-miR-3671 hsa-miR-5000-3p hsa-miR-520d-3p hsa-miR-452-3p hsa-miR-5196-3p hsa-miR-371b-5p hsa-miR-7703 hsa-miR-3190-5p hsa-miR-6511a-5p
hsa-miR-185-5p hsa-miR-5092 hsa-miR-4727-5p hsa-miR-30e-5p hsa-miR-6808-5p hsa-miR-6762-5p hsa-miR-548a-3p hsa-miR-101-3p hsa-miR-548ah-3p hsa-miR-7847-3p hsa-let-7g-5p hsa-miR-4797-5p hsa-miR-485-3p hsa-miR-4772-3p hsa-miR-498-5p hsa-miR-4306 hsa-miR-491-5p hsa-miR-4484 hsa-miR-3944-5p hsa-miR-4279 hsa-miR-4644 hsa-miR-186-3p hsa-miR-192-5p hsa-miR-5091 hsa-miR-558
hsa-miR-615-3p hsa-miR-4485-5p hsa-miR-765 hsa-miR-4271 hsa-miR-7113-5p hsa-miR-191-5p hsa-miR-4689 hsa-miR-23a-5p hsa-miR-548s hsa-miR-6868-3p hsa-miR-519c-3p hsa-miR-6871-5p hsa-miR-607 hsa-miR-22-3p hsa-miR-7160-5p hsa-miR-7977 hsa-miR-6736-5p hsa-miR-539-3p hsa-miR-6771-3p hsa-miR-6512-5p hsa-miR-6792-3p hsa-miR-6753-5p hsa-miR-660-3p hsa-miR-5698 hsa-miR-4295
hsa-miR-548e-3p hsa-miR-7111-5p hsa-miR-219a-1-3p hsa-miR-5589-5p hsa-miR-127-3p hsa-miR-5690 hsa-miR-1281 hsa-miR-122-5p hsa-miR-519d-3p hsa-miR-1224-3p hsa-miR-339-5p hsa-miR-4725-3p hsa-miR-1207-5p hsa-miR-6796-3p hsa-miR-648 hsa-miR-99a-3p hsa-miR-508-5p hsa-miR-5193 hsa-miR-4772-5p hsa-miR-324-3p hsa-miR-5093 hsa-miR-484 hsa-miR-5571-3p hsa-miR-2115-3p hsa-miR-92a-3p
hsa-miR-511-5p hsa-miR-103a-3p hsa-miR-1324 hsa-miR-302e hsa-miR-4763-3p hsa-miR-485-5p hsa-miR-4757-5p hsa-miR-6840-3p hsa-miR-6888-5p hsa-miR-4267 hsa-miR-4640-5p hsa-miR-214-5p hsa-miR-6883-5p hsa-miR-3689b-3p hsa-miR-6124 hsa-miR-548f-3p hsa-miR-367-3p hsa-miR-6129 hsa-miR-191-3p hsa-miR-6778-3p hsa-miR-4793-5p hsa-miR-548ar-3p hsa-miR-6075 hsa-miR-1909-3p hsa-miR-92a-2-5p
hsa-miR-6891-3p hsa-miR-4768-5p hsa-miR-302d-3p hsa-miR-548av-3p hsa-miR-6794-3p hsa-miR-4676-5p hsa-miR-1301-3p hsa-miR-3192-5p hsa-miR-4726-3p hsa-miR-3926 hsa-miR-4768-3p hsa-miR-221-3p hsa-miR-4275 hsa-miR-6811-3p hsa-miR-6722-3p hsa-miR-548u hsa-miR-302b-3p hsa-miR-1911-3p hsa-miR-4668-5p hsa-miR-212-5p hsa-miR-3175 hsa-miR-3925-5p hsa-miR-4769-3p hsa-miR-921 hsa-miR-513b-5p
hsa-miR-6799-5p hsa-miR-181d-5p hsa-miR-4795-5p hsa-miR-6500-5p hsa-miR-6762-3p hsa-miR-6514-3p hsa-miR-6830-3p hsa-miR-383-3p hsa-miR-520g-3p hsa-miR-4252 hsa-miR-6881-3p hsa-miR-6133 hsa-miR-6769a-5p hsa-miR-1915-3p hsa-miR-4645-5p hsa-miR-15a-5p hsa-miR-4294 hsa-miR-21-5p hsa-miR-1-3p hsa-miR-6741-3p hsa-miR-4436a hsa-miR-92b-3p hsa-miR-3160-3p hsa-miR-1301-5p hsa-miR-3689d
hsa-miR-642b-3p hsa-miR-302b-5p hsa-miR-493-3p hsa-miR-100-5p hsa-miR-218-2-3p hsa-miR-4786-5p hsa-miR-4649-3p hsa-miR-7849-3p hsa-miR-4722-5p hsa-miR-550a-5p hsa-miR-3148 hsa-miR-2053 hsa-miR-4744 hsa-let-7g-3p hsa-miR-1976 hsa-miR-574-5p hsa-miR-548am-3p hsa-miR-6747-3p hsa-miR-6890-3p hsa-miR-190a-3p hsa-miR-106a-5p hsa-miR-4798-5p hsa-miR-1296-3p hsa-miR-4638-5p hsa-miR-1277-5p
hsa-miR-18a-3p hsa-miR-616-5p hsa-miR-186-5p hsa-miR-205-5p hsa-miR-455-3p hsa-miR-513c-5p hsa-miR-4528 hsa-miR-106b-5p hsa-miR-384 hsa-miR-589-5p hsa-miR-6809-5p hsa-miR-133a-5p hsa-miR-548ae-3p hsa-miR-514b-5p hsa-miR-1273h-5p hsa-miR-7851-3p hsa-miR-766-5p hsa-miR-1292-5p hsa-miR-6809-3p hsa-miR-454-3p hsa-miR-375-3p hsa-miR-378a-5p hsa-miR-519b-3p hsa-miR-7161-5p hsa-miR-4446-5p
hsa-miR-6887-5p hsa-miR-129-5p hsa-miR-4321 hsa-miR-4324 hsa-miR-520e-3p hsa-miR-4651 hsa-miR-302a-3p hsa-miR-4735-5p hsa-miR-6893-5p hsa-miR-526b-3p hsa-miR-1271-3p
